Organism: Homo sapiens
Source: Harmonizome dataset CCLE Cell Line Proteomics
Set type: cell line
Association: gene-cell line associations by differential expression of genes across cell lines
Measurement: protein expression by mass spectrometry

Genes (312):
KDM6A, NOAZFP, NFIL3, CNOT7, PIGA, DAZAP2, TNFRSF12A, GLT8D1, CRLF3, TYK2, IFIT5, MUC4, MICB, UVRAG, GATD1, EXOSC6, IFT56, ATG2B, SLC16A7, KIAA1549, VHL, CDC37L1, SUFU, DNAJB14, PABIR1,
HSPBAP1, WDR48, KANSL1, ICMT, LMAN1, TFAP2B, PRMT6, CFAP418, TINF2, DAP3, SCEL, SLC8A1, PLSCR3, JAM3, SNRNP35, CSE1L, KRT84, NPM3, COG6, GMNN, CTSL, KLHL13, LPIN2, RPL3, ABCA2,
PELP1, WRAP53, SF3B1, RRP9, SNX11, MCCC1, SIKE1, NFKB1, DROSHA, PEX5, MANEA, MITD1, PHF6, ASCC2, RAB30, RC3H1, MT2A, CDC42EP3, KLHL12, STING1, SLC4A7, MOSPD1, DNAJC13, WIPF2, GAA,
DEK, FARP2, TXNDC9, CLCN5, PSMD2, SLTM, VPS37B, UPRT, CLDN7, RPL4, RAI14, SPCS2, ABCC10, CD40, VLDLR, PCNX3, WEE1, RAD51C, RDH10, E2F3, RNF2, SMC3, SIN3A, CENPC, TTC13,
ZYX, AMH, SLC38A2, PPP4R2, CLSPN, TSPAN3, SMAD3, KRT82, QTRT1, SGPL1, RPL26, TAF5, TGIF1, LRRC40, GALE, RBCK1, CHKB, BCKDHB, PNKP, RHBDF2, TES, ING4, TRAM2, APTX, GTF2H5,
FRMD5, MED6, TMEM41B, LDLR, MRM2, UBIAD1, DENND6A, PI3, IRAK1, ELP2, TOMM7, H2BC14, C1R, GCAT, AGGF1, ELK1, HMOX1, DDX21, RAB7A, TTK, LTBR, APOBEC3F, YEATS4, MCL1, MYSM1,
DDOST, COPB2, TMCC3, SEC24A, ABCB4, EPRS1, SIRAL1, CCDC117, TBC1D10A, POLR3G, TBL1X, TTL, KIF1B, KRAS, TELO2, SIPA1L2, TBCA, OGT, FXR1, MAGEB2, U2AF2, EFHD2, PTK2B, EEA1, CFB,
CCDC71L, WASHC3, PALM2AKAP2, RCE1, DIPK2A, ATXN3, SMARCC2, TBC1D13, PHLDB3, EPB41L4B, CMTR2, LMCD1, ARMCX1, TRIM4, REEP3, ORC6, KPNB1, IQGAP3, C1orf21, MAT2B, TARS1, RBBP7, CLPB, P3H2, TMED5,
CAT, UBXN1, PET100, UBR5, PRR11, UBR7, AK4, DCTN2, CRBN, GPR108, PGPEP1, POP4, PLOD1, PLEKHG2, ITGA3, GPRASP2, SNTA1, RSF1, CDC37, PGK2, ELP5, IRF2BP2, COBLL1, FN3K, SUGT1,
APOL1, TEAD4, GMFG, LZTS2, MTIF2, DAG1, TBC1D5, FBXO7, EGLN1, ZFR, GOLM1, ZER1, SLC39A6, CLN3, FAM193A, CCNB2, KIAA0513, TCP11L1, USP38, RMI2, RCC2, FSTL1, PRKAA1, TMA7, ERN1,
PATZ1, CORO1B, SEPSECS, PTAR1, PGRMC2, CRYZL1, KAT5, TMBIM6, RPL5, ZC3H3, CUEDC1, PANX2, H2AX, CDKN2A, CMTM7, ARPC4, ZBTB7B, DERL1, HIBCH, COL6A1, SLC1A5, PPP5C, POGLUT3, MAGEA2, MRPL53,
CEP57, RPL9, TRAPPC10, GTF2A1, ARF6, SAR1B, NIT1, MTSS2, WNK1, PDCD11, FHIT, GOT1, ARRDC1, MARK1, NSL1, POT1, PRORP, CALD1, UBL3, HECA, LAMTOR2, ZRSR2, MCRIP2, PATJ, TIAL1,
CHMP6, CALCOCO2, TBCE, MRPL42, DDX41, CHST14, USP9X, SYTL5, B4GALT3, RENBP, COA5, MRPL58

Gene set: PC14_LUNG
Lung Adenocarcinoma cell line (Cancer Cell Line Encyclopedia)
Link: https://depmap.org/portal/cell_line/PC14_LUNG
